Organism: Homo sapiens
Source: Harmonizome dataset GO Molecular Function Annotations 2015
Set type: molecular function

Genes (31):
- ACTN4 (actinin alpha 4)
- ASXL1 (ASXL transcriptional regulator 1)
- CNOT1 (CCR4-NOT transcription complex subunit 1)
- CTBP2 (C-terminal binding protein 2)
- HMGA1 (high mobility group AT-hook 1)
- LRIF1 (ligand dependent nuclear receptor interacting factor 1)
- MED1 (mediator complex subunit 1)
- MED25 (mediator complex subunit 25)
- NCOA1 (nuclear receptor coactivator 1)
- NCOA6 (nuclear receptor coactivator 6)
- NCOR1 (nuclear receptor corepressor 1)
- NR0B2 (nuclear receptor subfamily 0 group B member 2)
- NR1H2 (nuclear receptor subfamily 1 group H member 2)
- NR1H4 (nuclear receptor subfamily 1 group H member 4)
- NRIP1 (nuclear receptor interacting protein 1)
- NSD1 (nuclear receptor binding SET domain protein 1)
- PPARG (peroxisome proliferator activated receptor gamma)
- PRAME (PRAME nuclear receptor transcriptional regulator)
- PRAMEF1 (PRAME family member 1)
- PRAMEF15 (PRAME family member 15)
- PRAMEF16
- PRAMEF17 (PRAME family member 17)
- PRAMEF2 (PRAME family member 2)
- PRAMEF22 (PRAME family member 22)
- PRAMEF6 (PRAME family member 6)
- PRMT2 (protein arginine methyltransferase 2)
- RARB (retinoic acid receptor beta)
- RARG (retinoic acid receptor gamma)
- SNW1 (SNW domain containing 1)
- UIMC1 (ubiquitin interaction motif containing 1)
- VDR (vitamin D receptor)

Set: retinoic acid receptor binding
Interacting selectively and non-covalently with the retinoic acid receptor, a ligand-regulated transcription factor belonging to the nuclear receptor superfamily. (Gene Ontology, GO_0042974)
Link: http://amigo.geneontology.org/amigo/term/GO:0042974
